# Wnt protein secretion

Organism: Mus musculus
Source: Gene Ontology annotations
Aspect: biological process
Evidence codes: IBA biological aspect of ancestor; IDA direct assay; IEA electronic annotation; ISO sequence orthology

The controlled release of a Wnt protein from a cell.

Genes annotated directly (2):
- Porcn (porcupine O-acyltransferase): involved in, IBA
- Wls (wntless WNT ligand secretion mediator): acts upstream of or within, IDA (has input Wnt5a; has input Wnt3a) PMID:33324648 | involved in, IBA; IEA; ISO

Identifier: GO:0061355
Parent terms: is a protein secretion; is a signal release
